Organism: Homo sapiens
Source: Harmonizome dataset GO Biological Process Annotations
Set type: biological process
Association: gene-biological process associations from curated gene annotations
Measurement: association by literature curation

Genes (35):
- ADRA2A (adrenoceptor alpha 2A)
- ARRB1 (arrestin beta 1)
- BAD (BCL2 associated agonist of cell death)
- BRSK2 (BR serine/threonine kinase 2)
- C1QTNF12 (C1q and TNF related 12)
- C2CD2L (C2CD2 like)
- CDK16 (cyclin dependent kinase 16)
- CLTRN (collectrin, amino acid transport regulator)
- CRH (corticotropin releasing hormone)
- EFNA5 (ephrin A5)
- EPHA5 (EPH receptor A5)
- FKBP1B (FKBP prolyl isomerase 1B)
- FOXA2 (forkhead box A2)
- GCG (glucagon)
- GPLD1 (glycosylphosphatidylinositol specific phospholipase D1)
- GPR68 (G protein-coupled receptor 68)
- HIF1A (hypoxia inducible factor 1 subunit alpha)
- HMGCR (3-hydroxy-3-methylglutaryl-CoA reductase)
- LRP5 (LDL receptor related protein 5)
- NDUFAF2 (NADH:ubiquinone oxidoreductase complex assembly factor 2)
- NR1D1 (nuclear receptor subfamily 1 group D member 1)
- NRXN1 (neurexin 1)
- OXCT1 (3-oxoacid CoA-transferase 1)
- PHPT1 (phosphohistidine phosphatase 1)
- PIM3 (Pim-3 proto-oncogene, serine/threonine kinase)
- PLA2G6 (phospholipase A2 group VI)
- PPP3CB (protein phosphatase 3 catalytic subunit beta)
- PRKCE (protein kinase C epsilon)
- SIDT2 (SID1 transmembrane family member 2)
- SRI (sorcin)
- STX4 (syntaxin 4)
- STXBP4 (syntaxin binding protein 4)
- SYBU (syntabulin)
- TCF7L2 (transcription factor 7 like 2)
- UCP2 (uncoupling protein 2)

Gene list: regulation of insulin secretion involved in cellular response to glucose stimulus
Any process that modulates the frequency, rate or extent of the regulated release of insulin that contributes to the response of a cell to glucose. (Gene Ontology, GO_0061178)
Link: http://amigo.geneontology.org/amigo/term/GO:0061178
